Organism: Homo sapiens
Source: Harmonizome dataset GO Biological Process Annotations 2015
Set type: biological process

Genes (108):
POR RORA PDK4 DUOXA2 SH3PXD2B BNIP3 CYB5R4 SOD2 GCHFR NCF1 DUOXA1 NOSIP VAV1 AOX1 DUOX2 CCS NDUFS1 PARK7 PRDX2 BCL2 NOXO1 ATP5IF1 CYBA EPHX2 CCN2
NCF2 GPX4 NQO1 DRD5 DDAH2 SOD3 CYBB CAV1 FANCC CPS1 ARG2 MPV17 NOXA1 TPO PXDN NDUFA13 AKT1 ZDHHC21 GCH1 GPX3 NRROS MT-ND2 SH3PXD2A IL19 NOX1
CYP1B1 EPX PLA2R1 WASL DHFR CAT HBB NOX4 DUOX1 MT3 ATP7A PAX2 PRKG2 ALOX12 GPX1 NDUFS4 PRDX1 P2RX7 PXDNL CYP1A1 LRRK2 PREX1 CYP1A2 HSP90AA1 GLS2
EGFR NOX3 NOS3 DNM2 PMAIP1 CCN1 PRDX4 DDIT4 LPO PRG3 SOD1 NNT EDN1 NOX5 PDGFB NOS1 GBF1 NOSTRIN RFK SFTPD MPO PTS PRDX3 NOS2 MAOB
NDUFAF2 NDUFS3 SLC7A2 TLR2 P2RX4 PRDX6 SPR LYPLA1

Set: reactive oxygen species metabolic process
The chemical reactions and pathways involving a reactive oxygen species, any molecules or ions formed by the incomplete one-electron reduction of oxygen. They contribute to the microbicidal activity of phagocytes, regulation of signal transduction and gene expression, and the oxidative damage to biopolymers. (Gene Ontology, GO_0072593)
Link: http://amigo.geneontology.org/amigo/term/GO:0072593
